# DNTTIP1 (deoxynucleotidyltransferase terminal interacting protein 1)

Organism: Homo sapiens
Source: ChEA3 tissue library, fibroblast
Content: genes co-expressed with the factor in samples of this tissue

Co-expressed genes (300):
EIF6, PSMB1, S100A10, DNPH1, PSMC4, TBCB, CLIC1, SNRPC, PSMB3, NDUFAB1, PSMA7, NDUFA8, YIF1B, MYL6, NDUFB10, SSBP1, SNRPD2, NHP2, MRPL28, CPNE1, NDUFB8, COPE, PSMC3, IGFBP6, CYC1,
NME1, WDR18, METTL26, EIF4A3, S100A16, MRPS26, DCTN3, LAMTOR5, NDUFS8, PSMA6, DCXR, CCDC12, PSMD13, RPS15, PPIA, CHCHD2, CBR1, MIF, CNBP, EIF5A, COPS6, HSD17B10, SH3BGRL3, MRPL9, PPP4C,
MPG, IDH3B, PFN1, MRPS34, ELOF1, RTL8C, CCDC124, RTL8A, ROMO1, MYDGF, MRPL22, HSPE1, TMEM160, S100A6, ADRM1, UQCRC1, SCAND1, PRELID1, GALE, ETHE1, PSMD4, PARK7, EMC6, MRPL36, DGCR6L,
PRDX5, TMSB10, YIF1A, LAMTOR2, HSPBP1, SNRPB, UBL5, PUSL1, TMEM205, LSM10, APRT, CARD16, MRPL55, CIAO2B, TIMM23, ARL2, CD9, CHMP6, EXOSC4, MRPS12, OVCA2, NCBP2AS2, DPM2, TSPO, PSME1,
ECHS1, BUD31, FARSA, PSMA3, ZNF511, UBB, STRA13, SNRNP40, GUK1, CNPY2, AKR7A2, EMC4, GSTP1, HIGD2A, C19orf33, SLC39A3, MRPL43, NOP10, DGUOK, MTG1, CAVIN3, NDUFS5, RGS19, NTHL1, DPM1,
FLYWCH2, PPP1R14A, TAGLN2, COX8A, RBBP7, MRPL12, TMEM147, SDHB, MRPL38, FXYD5, UCKL1, DAP, SMIM29, PAM16, CLMB, EMP3, CHLSN, ACOT7, YWHAQ, MRPL54, NDUFB7, NAPRT, CAMK1, ITPA, BANF1,
ARPC2, RABAC1, PPA1, PYURF, GLRX2, LMAN2, PPP1CA, POLR2G, NDUFA13, NANS, PDCD6, PUF60, EXOSC5, RRAGA, WDR83OS, SF3B6, DHPS, S100A13, ARL6IP4, SAYSD1, OST4, TMEM141, SDF2L1, MRPL37, SLX1A,
NICOL1, GSTO1, SIVA1, RHOC, GLRX3, CFAP298, HINT2, FTSJ1, CST3, DPCD, ELOVL1, AURKAIP1, NAA20, SPR, TEN1, PFDN1, GSS, CLPP, DDX39A, RUVBL2, GLT8D1, ARPC3, FAHD1, NOSIP, MRPL16,
PSMB5, FHL3, YDJC, OTUB1, STOML2, NEDD8, TSSC4, ATP5MC1, RBM42, ATP5F1D, RNASET2, NDUFB9, TK1, GFUS, ZCCHC17, TECR, RAB34, MRPL58, RPS14, FAM32A, DOLK, PIEZO1P1, PIN1, TMED1, EIF3K,
TRAPPC5, NT5C3B, AVPI1, TSEN34, PRDX4, PSMD10, CD59, CCDC51, IMP3, NUBP2, ATP6V1F, TXNDC12, TTC1, SSNA1, S100A11, TMSB4X, BABAM1, C1QBP, MCAT, PPIB, BLVRB, MRPL15, PORCN, CLTA, UFD1,
RP11-256K9.1, LDOC1, HHEX, ATRAID, PCMT1, SLC38A5, TACO1, MRPL34, SSU72, MRPS18B, RPP21, AC011225.1, BAD, THOC3, GNG5, SLIRP, DTD1, SLX9, WNT16, POLR2E, JOSD2, STX10, SHARPIN, MANBAL, PRSS23,
RP11-369K17.2, GALK1, ERI3, NUDC, MRPS11, MICOS13, SLC25A39, LAGE3, HCCS, PNKD, DDX56, SLC35A4, NDUFV2, PSMB6, RP5-849L7.1, MZT2A, KRT10, NDUFB3, RNF113A, LLNLR-285B5.1, AIMP2, MAD1L1, HOXB6, TMEM39B, TMEM9B
